Organism: Rattus norvegicus
Source: Rat Genome Database disease ontology annotations
Evidence codes: IDA direct assay; IEP expression pattern; IMP mutant phenotype; ISO sequence orthology

Genes annotated directly (25):
- Rela (RELA proto-oncogene, NF-kB subunit): ISO from CTD PMID:24039931
- Thbd (thrombomodulin): ISO PMID:20160670
- Hspa4: IMP PMID:22245947
- Il1b (interleukin 1 beta): ISO from CTD PMID:24039931 | treatment, IEP PMID:10970434
- Serpinc1 (serpin family C member 1): treatment, ISO PMID:20047080
- Relb (RELB proto-oncogene, NF-kB subunit): ISO from CTD PMID:24039931
- Proc (protein C, inactivator of coagulation factors Va and VIIIa): treatment, ISO PMID:16715032
- Fos (Fos proto-oncogene, AP-1 transcription factor subunit): ISO from CTD PMID:24039931
- Il11ra1 (interleukin 11 receptor subunit alpha 1): ISO from CTD PMID:24039931
- Il10 (interleukin 10): ISO from CTD PMID:24039931
- Alpl (alkaline phosphatase, biomineralization associated): ISO from CTD PMID:16878031
- Hmgb1 (high mobility group box 1): treatment, IEP PMID:20047080
- Nfkb2 (nuclear factor kappa B subunit 2): ISO from CTD PMID:24039931
- Jun (Jun proto-oncogene, AP-1 transcription factor subunit): ISO from CTD PMID:24039931
- Il6 (interleukin 6): ISO from CTD PMID:24039931
- Rel (REL proto-oncogene, NF-kB subunit): ISO from CTD PMID:24039931
- Hsf1: treatment, IDA PMID:23219797
- Becn1 (beclin 1): IEP PMID:20823696
- Il6r (interleukin 6 receptor): ISO from CTD PMID:24039931
- Tnf (tumor necrosis factor): ISO from CTD PMID:16878031
- Nfkb1 (nuclear factor kappa B subunit 1): ISO from CTD PMID:24039931
- Ryr1 (ryanodine receptor 1): treatment, ISO PMID:34257294
- Nos1 (nitric oxide synthase 1): IEP PMID:16950411
- Gpt (glutamic--pyruvic transaminase): treatment, IEP PMID:25411796
- Il1a (interleukin 1 alpha): IEP PMID:19295493; ISO from CTD PMID:24039931

Disease: Heat Stroke
A condition caused by the failure of body to dissipate heat in an excessively hot environment or during PHYSICAL EXERTION in a hot environment. Contrast to HEAT EXHAUSTION, the body temperature in heat stroke patient is dangerously high with red, hot skin accompanied by DELUSIONS; CONVULSIONS; or COMA. It can be a life-threatening emergency and is most common in infants and the elderly.
Identifier: DOID:9004649
Synonyms: Heatstroke; Heat Strokes; Heatstrokes
Parent terms: is a Heat Stress Disorders
